JAGN1 (Homo sapiens): relations recorded in curated interaction databases

JAGN1 interacts with AGPAT4 (IntAct/BioGRID) [PMID 32296183]; APP (IntAct/BioGRID) [PMID 21832049, 25959826]; AQP6 (IntAct/BioGRID) [PMID 32296183]; ARL13B (IntAct/BioGRID) [PMID 32296183]; BCL2L13 (IntAct/BioGRID) [PMID 32296183]; BET1 (IntAct/BioGRID) [PMID 32296183]; BMP10 (IntAct/BioGRID) [PMID 32296183]; BNIP1 (IntAct/BioGRID) [PMID 32296183]; BNIP3 (IntAct/BioGRID) [PMID 32296183]; BSND (IntAct/BioGRID) [PMID 32296183]; BTNL9 (IntAct/BioGRID) [PMID 32296183]; C4orf3 (IntAct/BioGRID) [PMID 32296183]; CALHM6 (IntAct/BioGRID) [PMID 32296183]; CANX (BioGRID) [PMID 35271311]; CCDC47 (BioGRID) [PMID 35271311]; CCL4L1 (IntAct/BioGRID) [PMID 32296183]; CCL4L2 (IntAct/BioGRID) [PMID 32296183]; CD79A (IntAct/BioGRID) [PMID 32296183]; CDIPT (IntAct/BioGRID) [PMID 32296183]; CERS4 (IntAct/BioGRID) [PMID 32296183]; CFTR (IntAct) [PMID 36012204]; CGRRF1 (IntAct/BioGRID) [PMID 32296183]; CLDN7 (IntAct/BioGRID) [PMID 32296183]; CLEC12B (IntAct/BioGRID) [PMID 32296183]; CLEC4D (IntAct/BioGRID) [PMID 32296183].
JAGN1 interacts with CLEC7A (IntAct/BioGRID) [PMID 25416956]; CMTM5 (IntAct/BioGRID) [PMID 32296183]; COPS5 (BioGRID) [PMID 31950832]; COX20 (IntAct/BioGRID) [PMID 32296183]; CREB3L1 (IntAct/BioGRID) [PMID 25416956]; CYBC1 (IntAct/BioGRID) [PMID 32296183]; CYP4F2 (IntAct/BioGRID) [PMID 32296183]; DDOST (BioGRID) [PMID 26344197]; DNAJC30 (IntAct/BioGRID) [PMID 32296183]; EBP (IntAct/BioGRID) [PMID 32296183]; EDA2R (IntAct/BioGRID) [PMID 32296183]; EHHADH (IntAct/BioGRID) [PMID 32296183]; ELOVL4 (IntAct/BioGRID) [PMID 32296183]; ERG28 (IntAct/BioGRID) [PMID 32296183]; ERGIC3 (IntAct/BioGRID) [PMID 32296183]; F11R (IntAct/BioGRID) [PMID 32296183]; FAM177A1 (IntAct/BioGRID) [PMID 32296183]; FAM209A (IntAct/BioGRID) [PMID 32296183]; FCGR1A (IntAct/BioGRID) [PMID 32296183]; FCRL2 (IntAct/BioGRID) [PMID 32296183]; FCRL4 (IntAct/BioGRID) [PMID 32296183]; FDFT1 (IntAct/BioGRID) [PMID 32296183]; FHIP2B (IntAct) [PMID 34882091]; FIS1 (IntAct/BioGRID) [PMID 32296183]; FKBP8 (IntAct/BioGRID) [PMID 32296183].
JAGN1 interacts with FNDC9 (IntAct/BioGRID) [PMID 32296183]; FRK (BioGRID) [PMID 36736316]; FRMD3 (IntAct/BioGRID) [PMID 32296183]; FXYD6 (IntAct/BioGRID) [PMID 32296183]; GIMAP1 (IntAct/BioGRID) [PMID 32296183]; GIMAP5 (IntAct/BioGRID) [PMID 32296183]; GJB5 (IntAct/BioGRID) [PMID 32296183]; GOLM1 (IntAct/BioGRID) [PMID 32296183]; GOSR2 (IntAct/BioGRID) [PMID 32296183]; GP2 (IntAct/BioGRID) [PMID 32296183]; GPR152 (IntAct/BioGRID) [PMID 32296183]; GPR37L1 (IntAct/BioGRID) [PMID 32296183]; HMOX1 (IntAct/BioGRID) [PMID 32296183]; HSD17B13 (IntAct/BioGRID) [PMID 32296183]; HTATIP2 (IntAct/BioGRID) [PMID 32296183]; ICMT (IntAct/BioGRID) [PMID 32296183]; IER3IP1 (IntAct/BioGRID) [PMID 32296183]; IFNGR2 (IntAct/BioGRID) [PMID 32296183]; IL3RA (IntAct/BioGRID) [PMID 32296183]; KASH5 (IntAct/BioGRID) [PMID 25416956, 32296183]; KCNA1 (IntAct/BioGRID) [PMID 32296183]; KIR2DL3 (IntAct/BioGRID) [PMID 32296183]; KIR2DS2 (BioGRID) [PMID 32296183]; KIR3DL3 (IntAct/BioGRID) [PMID 32296183]; LEMD1 (IntAct/BioGRID) [PMID 32296183].
JAGN1 interacts with LHFPL5 (IntAct/BioGRID) [PMID 32296183]; LMBR1L (BioGRID) [PMID 31073040]; LMNA (BioGRID) [PMID 24623722]; LPAR3 (IntAct/BioGRID) [PMID 32296183]; MFF (IntAct/BioGRID) [PMID 32296183]; MRM3 (IntAct/BioGRID) [PMID 32296183]; MTIF3 (IntAct/BioGRID) [PMID 32296183]; NINJ2 (IntAct/BioGRID) [PMID 32296183]; NR3C1 (BioGRID) [PMID 31182584]; NRG1 (IntAct/BioGRID) [PMID 32296183]; OTULINL (IntAct/BioGRID) [PMID 32296183]; OVOL2 (BioGRID) [PMID 35896951]; PDZK1IP1 (IntAct/BioGRID) [PMID 32296183]; PLP1 (IntAct/BioGRID) [PMID 32296183]; PLPP2 (IntAct/BioGRID) [PMID 32296183]; PSCA (BioGRID) [PMID 32296183]; RAB5C (BioGRID) [PMID 34079125]; RETREG3 (IntAct/BioGRID) [PMID 32296183]; RIPK4 (IntAct/BioGRID) [PMID 26972000]; RNF4 (BioGRID) [PMID 29180619]; RPN1 (BioGRID) [PMID 34079125]; RTP2 (IntAct/BioGRID) [PMID 32296183]; SACM1L (IntAct/BioGRID) [PMID 32296183]; SAR1A (IntAct/BioGRID) [PMID 32296183]; SCAMP2 (BioGRID) [PMID 26344197].
JAGN1 interacts with SCD (IntAct/BioGRID) [PMID 32296183]; SEC22B (IntAct/BioGRID) [PMID 32296183]; SEC61A1 (BioGRID) [PMID 26344197]; SERP1 (IntAct/BioGRID) [PMID 32296183]; SLAMF6 (IntAct/BioGRID) [PMID 32296183]; SLC12A4 (BioGRID) [PMID 33961781]; SLC16A2 (BioGRID) [PMID 32296183]; SLC23A2 (BioGRID) [PMID 32296183]; SLC34A2 (IntAct/BioGRID) [PMID 32296183]; SMAGP (IntAct/BioGRID) [PMID 32296183]; SMIM1 (IntAct/BioGRID) [PMID 32296183]; SMIM19 (IntAct/BioGRID) [PMID 32296183]; STOML3 (IntAct/BioGRID) [PMID 32296183]; STX1A (IntAct/BioGRID) [PMID 32296183]; STX3 (IntAct/BioGRID) [PMID 32296183]; STX5 (IntAct/BioGRID) [PMID 32296183]; STX7 (IntAct/BioGRID) [PMID 32296183]; STX8 (IntAct/BioGRID) [PMID 32296183]; TCTN2 (IntAct/BioGRID) [PMID 26638075]; TCTN3 (IntAct/BioGRID) [PMID 26638075]; TECR (IntAct/BioGRID) [PMID 26344197, 32296183]; TGOLN2 (BioGRID) [PMID 35696571]; TIMM23 (IntAct/BioGRID) [PMID 32296183]; TMED10 (BioGRID) [PMID 35271311]; TMEM100 (IntAct/BioGRID) [PMID 32296183].
JAGN1 interacts with TMEM106C (IntAct/BioGRID) [PMID 32296183]; TMEM120B (IntAct/BioGRID) [PMID 32296183]; TMEM128 (IntAct/BioGRID) [PMID 32296183]; TMEM14B (IntAct/BioGRID) [PMID 32296183]; TMEM199 (IntAct/BioGRID) [PMID 32296183]; TMEM207 (IntAct/BioGRID) [PMID 32296183]; TMEM216 (IntAct/BioGRID) [PMID 26638075]; TMEM237 (IntAct/BioGRID) [PMID 32296183]; TMEM242 (IntAct/BioGRID) [PMID 32296183]; TMEM243 (IntAct/BioGRID) [PMID 32296183]; TMEM52B (IntAct/BioGRID) [PMID 32296183]; TMEM65 (IntAct/BioGRID) [PMID 32296183]; TMIE (BioGRID) [PMID 32296183]; TNFSF14 (IntAct/BioGRID) [PMID 32296183]; TREX1 (IntAct/BioGRID) [PMID 32296183]; TSNARE1 (IntAct/BioGRID) [PMID 32296183]; TUBA8 (BioGRID) [PMID 32296183]; UBE2J1 (IntAct/BioGRID) [PMID 32296183]; USE1 (IntAct/BioGRID) [PMID 32296183]; VAMP2 (IntAct/BioGRID) [PMID 32296183]; VAMP5 (IntAct/BioGRID) [PMID 32296183]; VAPA (IntAct/BioGRID) [PMID 32296183]; VAPB (IntAct/BioGRID) [PMID 32296183]; VDAC2 (BioGRID) [PMID 26344197]; VDAC3 (BioGRID) [PMID 26344197].
JAGN1 interacts with VKORC1 (BioGRID) [PMID 21103663]; VSIG4 (IntAct/BioGRID) [PMID 32296183]; VTI1B (IntAct/BioGRID) [PMID 32296183]; ZRANB1 (BioGRID) [PMID 35944360].